# peripheral nervous system neuron axonogenesis

Organism: Sus scrofa
Source: Gene Ontology annotations
Aspect: biological process
Evidence codes: IEA electronic annotation

Generation of a long process from a neuron whose cell body resides in the peripheral nervous system. The axon carries action potential from the cell body towards target cells.

Genes annotated directly (1):
- ISL1 (ISL LIM homeobox 1): involved in, IEA

Identifier: GO:0048936
Parent terms: is a axonogenesis; part of peripheral nervous system neuron development
